Phenotype: Decreased total lymphocyte count
Species: Homo sapiens
Database: Human Phenotype Ontology gene annotations
Description: A reduced number of lymphocytes in the blood.
Identifier: HP:0001888
Synonyms: Absolute lymphocyte count decrease; Decreased blood lymphocyte number; Low lymphocyte number; Lymphocytopenia; Lymphopenia
Parent terms: is a Abnormal lymphocyte count

Genes with this phenotype in their diseases (129):
- ADA (adenosine deaminase): T-B-NK- severe combined immunodeficiency due to adenosine deaminase deficiency (ORPHA:277, frequent); severe combined immunodeficiency, autosomal recessive, T cell-negative, B cell-negative, NK cell-negative, due to adenosine deaminase deficiency (OMIM:102700, 2/2)
- CXCR4 (C-X-C motif chemokine receptor 4): WHIM syndrome (ORPHA:51636, very frequent)
- BRAF (B-Raf proto-oncogene, serine/threonine kinase): Cushing disease (ORPHA:96253, frequent)
- CTNNBL1 (catenin beta like 1): immunodeficiency 99 with hypogammaglobulinemia and autoimmune cytopenias (OMIM:619846, 1/1)
- TLR7 (toll like receptor 7): systemic lupus erythematosus 17 (OMIM:301080, 1/3)
- CD3E (CD3 epsilon subunit of T-cell receptor complex): T-B+NK+ severe combined immunodeficiency due to CD3delta/CD3epsilon/CD3zeta deficiency (ORPHA:169160, frequent); immunodeficiency 18 (OMIM:615615, 2/2)
- CD3D (CD3 delta subunit of T-cell receptor complex): T-B+NK+ severe combined immunodeficiency due to CD3delta/CD3epsilon/CD3zeta deficiency (ORPHA:169160, frequent)
- ATM (ATM serine/threonine kinase): ataxia telangiectasia (OMIM:208900); Ataxia-telangiectasia (ORPHA:100, very frequent)
- ZBTB24 (zinc finger and BTB domain containing 24): ICF syndrome (ORPHA:2268, frequent)
- ATRX (ATRX chromatin remodeler): Cushing disease (ORPHA:96253, frequent)
- RAG1 (recombination activating 1): T-B-NK+  severe combined immunodeficiency due to complete RAG1/2 deficiency (ORPHA:331206, frequent); Alpha/Beta T-Cell Lymphopenia with Gamma/Delta T-Cell Expansion, Severe Cytomegalovirus Infection, and Autoimmunity (OMIM:609889, 1/4)
- FASLG (Fas ligand): Autoimmune lymphoproliferative syndrome (ORPHA:3261, occasional)
- PIK3R1 (phosphoinositide-3-kinase regulatory subunit 1): immunodeficiency 36 with lymphoproliferation (OMIM:616005)
- PTCRA (pre T cell antigen receptor alpha): immunodeficiency 126, susceptibility to (OMIM:620931, 2/3)
- TPP2 (tripeptidyl peptidase 2): Autoimmune hemolytic anemia-autoimmune thrombocytopenia-primary immunodeficiency syndrome due to TPP2 deficiency (ORPHA:444463, very frequent)
- GTF2H5 (general transcription factor IIH subunit 5): trichothiodystrophy 3, photosensitive (OMIM:616395, 1/1)
- GATA2 (GATA binding protein 2): monocytopenia with susceptibility to infections (OMIM:614172)
- SKIC3 (SKI3 subunit of superkiller complex): Trichohepatoenteric syndrome (ORPHA:84064, occasional)
- CCBE1 (collagen and calcium binding EGF domains 1): Hennekam syndrome (ORPHA:2136, very frequent)
- ADAMTS3 (ADAM metallopeptidase with thrombospondin type 1 motif 3): Hennekam syndrome (ORPHA:2136, very frequent)
- LBR (lamin B receptor): Reynolds Syndrome (OMIM:613471, 1/1)
- SKIC2 (SKI2 subunit of superkiller complex): Trichohepatoenteric syndrome (ORPHA:84064, occasional)
- ITPR3 (inositol 1,4,5-trisphosphate receptor type 3): immunodeficiency 133 (OMIM:621254, 10/10)
- TNFAIP3 (TNF alpha induced protein 3): autoinflammatory syndrome, familial, Behcet-like 1 (OMIM:616744, 2/11)
- IL2RG (interleukin 2 receptor subunit gamma): T-B+NK- severe combined immunodeficiency due to gamma chain deficiency (ORPHA:276, very frequent)
- STK4 (serine/threonine kinase 4): combined immunodeficiency due to STK4 deficiency (OMIM:614868, 11/14)
- STAT1 (signal transducer and activator of transcription 1): autoimmune enteropathy and endocrinopathy - susceptibility to chronic infections syndrome (OMIM:614162); STAT1-related autoimmune enteropathy and endocrinopathy-susceptibility to chronic infections syndrome (ORPHA:391487, frequent)
- CTLA4 (cytotoxic T-lymphocyte associated protein 4): autoimmune lymphoproliferative syndrome due to CTLA4 haploinsufficiency (OMIM:616100, 18/19)
- TFR2 (transferrin receptor 2): hemochromatosis type 3 (OMIM:604250)
- MTHFD1 (methylenetetrahydrofolate dehydrogenase, cyclohydrolase and formyltetrahydrofolate synthetase 1): combined immunodeficiency and megaloblastic anemia with or without hyperhomocysteinemia (OMIM:617780, 1/1)
- PI4KA (phosphatidylinositol 4-kinase alpha): Gastrointestinal Defects and Immunodeficiency Syndrome 2 (OMIM:619708)
- IRAK1 (interleukin 1 receptor associated kinase 1): Pediatric systemic lupus erythematosus (ORPHA:93552, frequent)
- GINS1 (GINS complex subunit 1): combined immunodeficiency due to GINS1 deficiency (OMIM:617827, 5/5)
- GINS3 (GINS complex subunit 3): Meier-Gorlin syndrome 9 (OMIM:621512, 1/1)
- FAS (Fas cell surface death receptor): Autoimmune lymphoproliferative syndrome (ORPHA:3261, occasional)
- NBN (nibrin): Nijmegen breakage syndrome (OMIM:251260, 1/1)
- XRCC4 (X-ray repair cross complementing 4): short stature, microcephaly, and endocrine dysfunction (OMIM:616541)
- PNP (purine nucleoside phosphorylase): purine nucleoside phosphorylase deficiency (OMIM:613179, 1/1); Purine nucleoside phosphorylase deficiency (ORPHA:760, occasional)
- RMRP (RNA component of mitochondrial RNA processing endoribonuclease): cartilage-hair hypoplasia (OMIM:250250)
- CDCA7 (cell division cycle associated 7): ICF syndrome (ORPHA:2268, frequent)
- CHD7 (chromodomain helicase DNA binding protein 7): CHARGE syndrome (OMIM:214800)
- SLC19A1 (solute carrier family 19 member 1): immunodeficiency 114 (OMIM:620603, 2/2)
- NCAPG2 (non-SMC condensin II complex subunit G2): Khan-Khan-Katsanis syndrome (OMIM:618460, 1/2)
- GFI1 (growth factor independent 1 transcriptional repressor): Autosomal dominant severe congenital neutropenia (ORPHA:486, frequent)
- ELANE (elastase, neutrophil expressed): Cyclic neutropenia (ORPHA:2686, occasional); Autosomal dominant severe congenital neutropenia (ORPHA:486, frequent)
- COPZ1 (coat protein complex I subunit zeta 1): severe congenital neutropenia 12 (OMIM:621439, 3/3)
- GALE (UDP-galactose-4-epimerase): thrombocytopenia 13, syndromic (OMIM:620776, 1/2)
- TOM1 (target of myb1 membrane trafficking protein): immunodeficiency 85 and autoimmunity (OMIM:619510, 1/2)
- SMARCAL1 (SNF2 related chromatin remodeling annealing helicase 1): Schimke immuno-osseous dysplasia (ORPHA:1830, frequent); Schimke immuno-osseous dysplasia (OMIM:242900, 2/2)
- AK2 (adenylate kinase 2): reticular dysgenesis (OMIM:267500, 8/8)
- IFIH1 (interferon induced with helicase C domain 1): immunodeficiency 95 (OMIM:619773, 1/1)
- STING1 (stimulator of interferon response cGAMP interactor 1): STING-associated vasculopathy with onset in infancy (OMIM:615934, 5/5)
- SAMD9 (sterile alpha motif domain containing 9): MIRAGE syndrome (OMIM:617053)
- FOXN1 (forkhead box N1): Nezelof syndrome (OMIM:242700)
- CDH23 (cadherin related 23): Cushing disease (ORPHA:96253, frequent)
- RBSN (rabenosyn, RAB effector): congenital myelofibrosis with anemia, neutropenia, developmental delay, and ocular abnormalities (OMIM:620939, 3/3)
- TP53 (tumor protein p53): Cushing disease (ORPHA:96253, frequent)
- ADA2 (adenosine deaminase 2): Sneddon syndrome (OMIM:182410, 1/1); deficiency of adenosine deaminase 2 (OMIM:615688, 6/15)
- TERC (telomerase RNA component): dyskeratosis congenita, autosomal dominant 1 (OMIM:127550)
- NHEJ1 (non-homologous end joining factor 1): Cernunnos-XLF deficiency (ORPHA:169079, very frequent); Cernunnos-XLF deficiency (OMIM:611291, 5/11)
- TTC7A (tetratricopeptide repeat domain 7A): gastrointestinal defects and immunodeficiency syndrome 1 (OMIM:243150, 3/5)
- DMRT2 (doublesex and mab-3 related transcription factor 2): spondylocostal dysostosis 7 (OMIM:621523, 1/1)
- BCL11B (BCL11 transcription factor B): immunodeficiency 49 (OMIM:617237)
- NAF1 (nuclear assembly factor 1 ribonucleoprotein): pulmonary fibrosis and/or bone marrow failure syndrome, telomere-related, 7 (OMIM:620365, 1/5)
- YWHAZ (tyrosine 3-monooxygenase/tryptophan 5-monooxygenase activation protein zeta): Popov-Chang syndrome (OMIM:618428, 1/1)
- MYSM1 (Myb like, SWIRM and MPN domains 1): Congenital progressive bone marrow failure-B-cell immunodeficiency-skeletal dysplasia syndrome (ORPHA:508542, frequent)
- STAT2 (signal transducer and activator of transcription 2): primary immunodeficiency with post-measles-mumps-rubella vaccine viral infection (OMIM:616636, 2/2)
- PSMB9 (proteasome 20S subunit beta 9): proteasome-associated autoinflammatory syndrome 6 (OMIM:620796, 2/3)
- CLPB (ClpB family mitochondrial disaggregase): Autosomal dominant severe congenital neutropenia (ORPHA:486, frequent)
- ICOSLG (inducible T cell costimulator ligand): immunodeficiency 119 (OMIM:620825, 1/1)
- IL36RN (interleukin 36 receptor antagonist): Generalized pustular psoriasis (ORPHA:247353, occasional)
- FCHO1 (FCH and mu domain containing endocytic adaptor 1): immunodeficiency 76 (OMIM:619164, 5/5)
- EPG5 (ectopic P-granules 5 autophagy tethering factor): Vici syndrome (OMIM:242840, 3/27); neurodevelopmental disorder with parkinsonism or other movement abnormalities (OMIM:621506, 1/8)
- RRAS2 (RAS related 2): noonan syndrome 12 (OMIM:618624, 1/9)
- FBXL4 (F-box and leucine rich repeat protein 4): mitochondrial DNA depletion syndrome 13 (OMIM:615471, 1/1)
- DCLRE1C (DNA cross-link repair 1C): severe combined immunodeficiency due to DCLRE1C deficiency (OMIM:602450, 1/1)
- UNC119 (unc-119 lipid binding chaperone): idiopathic CD4 lymphocytopenia (OMIM:615518, 3/3)
- HELLS (helicase, lymphoid specific): ICF syndrome (ORPHA:2268, frequent)
- RAG2 (recombination activating 2): T-B-NK+  severe combined immunodeficiency due to complete RAG1/2 deficiency (ORPHA:331206, frequent)
- NR3C1 (nuclear receptor subfamily 3 group C member 1): Cushing disease (ORPHA:96253, frequent)
- CD247 (CD247 molecule): T-B+NK+ severe combined immunodeficiency due to CD3delta/CD3epsilon/CD3zeta deficiency (ORPHA:169160, frequent)
- NAE1 (NEDD8 activating enzyme E1 subunit 1): neurodevelopmental disorder with dysmorphic facies and ischiopubic hypoplasia (OMIM:620210, 3/4)
- G6PC3 (glucose-6-phosphatase catalytic subunit 3): autosomal recessive severe congenital neutropenia due to G6PC3 deficiency (OMIM:612541)
- MDM4 (MDM4 regulator of p53): bone marrow failure syndrome 6 (OMIM:618849)
- CTPS1 (CTP synthase 1): combined immunodeficiency due to CTPS1 deficiency (OMIM:615897)
- CYBC1 (cytochrome b-245 chaperone 1): granulomatous disease, chronic, autosomal recessive, 5 (OMIM:618935, 1/1)
- SRP19 (signal recognition particle 19): Autosomal dominant severe congenital neutropenia (ORPHA:486, frequent)
- PRIM1 (DNA primase subunit 1): primordial dwarfism-immunodeficiency-lipodystrophy syndrome (OMIM:620005, 4/5)
- TINF2 (TERF1 interacting nuclear factor 2): dyskeratosis congenita, autosomal dominant 1 (OMIM:127550)
- SPP1 (secreted phosphoprotein 1): Pediatric systemic lupus erythematosus (ORPHA:93552, frequent)
- RAC2 (Rac family small GTPase 2): immunodeficiency 73b with defective neutrophil chemotaxis and lymphopenia (OMIM:618986, 3/3)
- C1GALT1C1 (C1GALT1 specific chaperone 1): hemolytic uremic syndrome, atypical, 8, with rhizomelic short stature (OMIM:301110, 1/2)
- RPA1 (replication protein A1): pulmonary fibrosis and/or bone marrow failure, telomere-related, 6 (OMIM:619767, 1/4)
- EXTL3 (exostosin like glycosyltransferase 3): Skeletal dysplasia-T-cell immunodeficiency-developmental delay syndrome (ORPHA:508533, frequent); immunoskeletal dysplasia with neurodevelopmental abnormalities (OMIM:617425, 1/9)
- RAP1B (RAP1B, member of RAS oncogene family): thrombocytopenia 11 with multiple congenital anomalies and dysmorphic facies (OMIM:620654, 2/3)
- IL7R (interleukin 7 receptor): T-B+NK+ severe combined immunodeficiency due to IL-7Ralpha deficiency (ORPHA:169154, frequent)
- MAN2B2 (mannosidase alpha class 2B member 2): Congenital disorder of glycosylation, type 1EE (OMIM:621140, 1/1)
- PSMB4 (proteasome 20S subunit beta 4): proteasome-associated autoinflammatory syndrome 3 (OMIM:617591)
- PGM3 (phosphoglucomutase 3): PGM3-CDG (ORPHA:443811, frequent); immunodeficiency 23 (OMIM:615816, 2/9)
- TCN2 (transcobalamin 2): Transcobalamin II deficiency (ORPHA:859, frequent)
- IL6ST (interleukin 6 cytokine family signal transducer): hyper-IgE recurrent infection syndrome 4A, autosomal dominant (OMIM:619752, 1/12)
- TTI2 (TELO2 interacting protein 2): Severe intellectual disability-short stature-behavioral abnormalities-facial dysmorphism syndrome (ORPHA:391307, occasional)
- SGPL1 (sphingosine-1-phosphate lyase 1): nephrotic syndrome 14 (OMIM:617575, 2/8)
- USP48 (ubiquitin specific peptidase 48): Cushing disease (ORPHA:96253, frequent)
- USP8 (ubiquitin specific peptidase 8): Cushing disease (ORPHA:96253, frequent)
- PTEN (phosphatase and tensin homolog): macrocephaly-autism syndrome (OMIM:605309, very rare); Cowden syndrome 1 (OMIM:158350, very rare)
- FAT4 (FAT atypical cadherin 4): Hennekam syndrome (ORPHA:2136, very frequent)
- DNMT3B (DNA methyltransferase 3 beta): ICF syndrome (ORPHA:2268, frequent)
- DEF6 (DEF6 guanine nucleotide exchange factor): immunodeficiency 87 and autoimmunity (OMIM:619573, 1/3)
- CASP10 (caspase 10): Autoimmune lymphoproliferative syndrome (ORPHA:3261, occasional)
- ACP5 (acid phosphatase 5, tartrate resistant): Spondyloenchondrodysplasia with immune dysregulation (OMIM:607944, 6/13)
- JAK3 (Janus kinase 3): T-B+ severe combined immunodeficiency due to JAK3 deficiency (OMIM:600802, 1/1); T-B+NK- severe combined immunodeficiency due to JAK3 deficiency (ORPHA:35078, frequent)
- UHRF1 (ubiquitin like with PHD and ring finger domains 1): ICF syndrome (ORPHA:2268, frequent)
- WAS (WASP actin nucleation promoting factor): Wiskott-Aldrich syndrome (OMIM:301000); Wiskott-Aldrich syndrome (ORPHA:906, very frequent)
- PTPRC (protein tyrosine phosphatase receptor type C): immunodeficiency 105 (OMIM:619924, 1/1)
- STAT4 (signal transducer and activator of transcription 4): Pediatric systemic lupus erythematosus (ORPHA:93552, frequent); disabling pansclerotic morphea of childhood (OMIM:620443, 3/4)
- LAT (linker for activation of T cells): severe combined immunodeficiency due to LAT deficiency (OMIM:617514, 2/3)
- MSN (moesin): combined immunodeficiency due to moesin deficiency (OMIM:300988)
- SAT1 (spermidine/spermine N1-acetyltransferase 1): Pediatric systemic lupus erythematosus (ORPHA:93552, frequent)
- TCIRG1 (T cell immune regulator 1, ATPase H+ transporting V0 subunit a3): Autosomal dominant severe congenital neutropenia (ORPHA:486, frequent)
- IL7 (interleukin 7): immunodeficiency 130 with HPV-related verrucosis (OMIM:618309, 3/3)
- SPRED2 (sprouty related EVH1 domain containing 2): Noonan syndrome 14 (OMIM:619745, 1/4)
- IL27RA (interleukin 27 receptor subunit alpha): Immunodeficiency 134 (Epstein-Barr virus-specific) (OMIM:621405, 2/2)
- CORO1A (coronin 1A): severe combined immunodeficiency due to CORO1A deficiency (OMIM:615401, 1/1)
- TERT (telomerase reverse transcriptase): dyskeratosis congenita, autosomal dominant 1 (OMIM:127550)
- AP1S3 (adaptor related protein complex 1 subunit sigma 3): Generalized pustular psoriasis (ORPHA:247353, occasional)
- TRAF3 (TNF receptor associated factor 3): immunodeficiency 132B (OMIM:621096, 1/1)
- PIK3CG (phosphatidylinositol-4,5-bisphosphate 3-kinase catalytic subunit gamma): immunodeficiency 97 with autoinflammation (OMIM:619802, 2/2)
- RC3H1 (ring finger and CCCH-type domains 1): hemophagocytic lymphohistiocytosis, familial, 6 (OMIM:618998, 1/1)

Genes in whose patients this phenotype was looked for and not seen (1):
- ORAI1 (ORAI calcium release-activated calcium modulator 1): combined immunodeficiency due to ORAI1 deficiency (OMIM:612782, 0/6)
